microRNA set: mir-365
Species: Mus musculus
Database: miEAA, miRBase Family precursor

microRNAs (2):
mmu-mir-365-1, mmu-mir-365-2
